tRNA nucleoside ribose methylation
Bos taurus, Gene Ontology annotations

The process that results in the modification of the sugar of a nucleoside in tRNA at the 2'O position.

Identifier: GO:0002128
Parent terms: is a tRNA methylation
Child terms with annotated genes: wobble position ribose methylation (1)
Aspect: biological process
Evidence codes: IEA electronic annotation

Genes annotated directly (1):
- FTSJ1 (FtsJ RNA 2'-O-methyltransferase 1): involved in, IEA

Further genes annotated to more specific terms (1):
WDR6
